Relations of Homo sapiens MAPK12 in MSigDB transcription factor motif sets, through Pathway Commons

MAPK12 has its expression controlled by JUN; MAFG; MAZ; NFE2; NFE2L1; TCF3.